# caudal longitudinal muscle right

Organism: Caenorhabditis elegans
Source: Alliance of Genome Resources curated wild-type expression

Caudal longitudinal male muscle

Genes expressed here (1):
- unc-45 (UNC-45/Cro1/She4 central domain-containing protein): (Nematoda Life Stage, in situ reporter) PMID:10648570

Identifier: WBbt:0003783
Parent terms: is a caudal longitudinal muscle
